2',3'-cyclic-nucleotide 3'-phosphodiesterase activity
Escherichia coli K-12, Gene Ontology annotations

Catalysis of the reaction: nucleoside 2',3'-cyclic phosphate + H2O = nucleoside 2'-phosphate.

Identifier: GO:0004113
Synonyms: 2',3'-cyclic nucleotide 3'-phosphodiesterase activity
Parent terms: is a cyclic-nucleotide phosphodiesterase activity
Aspect: molecular function
Evidence codes: IBA biological aspect of ancestor; IDA direct assay; IEA electronic annotation

Genes annotated directly (1):
- thpR (RNA 2',3'-cyclic phosphodiesterase): enables, IDA PMID:25239919; IEA; IBA
